Organism: Homo sapiens
Source: Harmonizome dataset DepMap CRISPR Gene Dependency
Set type: cell line
Association: gene-cell line associations by sensitivity of cell line to gene knockdown
Measurement: relative cell proliferation

Genes (335):
ZNF652, LMX1B, SGK3, LMO4, WDR45B, TRPS1, ESR1, DCAF4, ZGPAT, LARP4B, RASL12, SPDEF, C2CD4B, RARA, NF2, CASZ1, SNRPN, PCLAF, ZFPM1, MAPK6, TTYH2, BCL6, SAV1, CABIN1, TFAP2C,
ITGA11, CUL4B, MACROH2A2, HDAC1, AKAP12, DYDC1, MBD3, KMT2C, AP1B1, GATA3, FOXA1, NFKBIA, FEM1B, OLFM1, RING1, PTGDS, RBM27, ZNF606, KCTD2, NRP2, ZCCHC7, KAT6B, SMCHD1, ATP12A, GSE1,
SLFN13, CABP2, SIVA1, DNAJA2, ID2, IHO1, OCEL1, BAG3, FDFT1, PEX5, RXFP1, OGFOD3, RNF115, KIF1A, CCKBR, KDM5C, CSNK1G1, NCOA5, NABP2, OR5V1, DVL3, MAJIN, BCL2L10, TMPRSS2, PCMTD2,
HLA-DQA2, SDC3, GALNT14, TCAF1, TMEM54, PPP1R14C, BECN1, TMEM252, TLE3, LRIF1, DNAJB2, SFMBT2, SYN3, TBC1D24, ADNP, MBD6, ZNF414, CLPX, TENT4B, PLAC9, CD86, RBM5, OR8B2, HDC, C1QB,
ZBTB2, E2F1, SLC26A9, TBC1D25, UBP1, CHD7, ZNF548, TF, CIMIP2A, TAGLN2, CCNL2, CLBA1, TUBA3C, OR52B6, OR6B1, KLHL36, HCLS1, PPDPF, AQP2, HBS1L, PEX19, FAM186A, LSP1, ZNF787, KDM4B,
TEAD3, WASL, MAF1, RGS5, AANAT, EMX2, SIRT6, NARF, VPS36, MTUS1, XPNPEP3, TMEM204, GREM2, CARD8, PHF8, SUCLA2, HSPA4, OR10W1, TOR1AIP2, AXIN1, IRX3, NAF1, LKAAEAR1, THRAP3, COL5A3,
PAXIP1, ICOSLG, FSCN1, ZRANB3, CDC42EP3, GFOD2, LDB1, RBM47, SEMA5B, HAS3, CRAMP1, MYO18B, FBXW9, C1orf159, HMGCS2, NSRP1, PIAS1, DPEP2, POLR3D, CCDC51, OR10G3, ANAPC13, RBM15, HAO2, OR2A12,
IL15, NIPA2, NCOA6, MED16, ANXA13, SLC6A4, CLVS1, DLG5, PEX1, IQCF3, ODF1, GPBP1, ADRB3, ARID1A, PHF24, PCDHB4, HELZ2, RTL5, FAM161B, PYGM, RNASE3, IREB2, ZFP90, PRSS3, ATXN7L3,
FBXW5, GYPA, CEP85, STIP1, PEX14, ZMYND8, CDK5, OR51Q1, FAM178B, KRT85, MTRF1, ZNF35, TAF11, TSSK3, DUSP8, ACACA, DUS1L, BRPF1, NIPAL2, CKAP2L, CELF1, KRT1, HOXB6, ANGPTL4, UBQLN2,
ITGA9, NHERF2, CABYR, TMOD3, UGT8, PTP4A2, OR2A14, MYO1A, MTA1, LGR6, PLCH2, TOX, CTSE, SMARCC2, IBA57, MAEA, NTNG1, ENDOG, ZFP69, DKK2, C11orf24, TCEA2, DPP8, STK40, ZNF750,
ESRP1, OR2T8, SERPINA4, SLC12A1, VIT, NOA1, ZNF512B, LAPTM5, TMEM81, RADX, DBN1, ZKSCAN3, RAB27A, COX7A2L, KDM7A, OTUD5, PIGR, FMNL3, EDA2R, TSPAN32, C9orf152, COL2A1, OVGP1, SH2D7, RALGPS2,
MYBPH, ST6GALNAC1, AGO2, DLD, DCAF8L1, GATAD2A, PBRM1, P4HB, PEX6, BRCA2, HSPB1, RGS19, CHI3L1, OR4D9, MCU, SFTPA1, CS, PLA2G6, ITIH1, INTS10, TECR, ZNF687, ASH1L, UBA7, CIBAR2,
SLC52A1, CREBBP, BEND3, ROPN1, NBPF3, RAB37, HIGD1A, EPHB6, CHRNA2, SLC26A4, SLC22A11, ABCA8, ZP1, ECSIT, GLYR1, ABHD18, KRT6A, STX8, CCDC85B, HPSE2, HYAL3, MED15, MFNG, TREM1, SAXO1,
PIK3R4, LEMD1, RAPGEF4, CFAP418, BAZ2A, SERPINA5, TEX19, RHBDL2, DNAJB6, LRMDA

Gene list: HCC1428
cell line derived from Breast Carcinoma Metastasis (Cell Model Passports, SIDM00881)
Link: https://depmap.org/portal/cell_line/ACH-000352
